Organism: Homo sapiens
Source: MSigDB 2026.2.Hs, KEGG legacy pathways

Members (15):
B3GNT2 B3GNT7 B4GALT1 B4GALT2 B4GALT3 B4GALT4 B4GAT1 CHST1 CHST2 CHST4 CHST6 FUT8 ST3GAL1 ST3GAL2 ST3GAL3

Set: KEGG_GLYCOSAMINOGLYCAN_BIOSYNTHESIS_KERATAN_SULFATE
Glycosaminoglycan biosynthesis - keratan sulfate
Exact source: hsa00533
